neuropeptide catabolic process
Canis lupus familiaris, Gene Ontology annotations

The chemical reactions and pathways resulting in the breakdown of neuropeptides. Neuropeptides are signaling peptides that travel across a synaptic junction.

Identifier: GO:0010813
Parent terms: is a peptide catabolic process
Child terms with annotated genes: substance P catabolic process (1)
Aspect: biological process
Evidence codes: IEA electronic annotation

Genes annotated directly (1):
- CTSH (cathepsin H): involved in, IEA

Further genes annotated to more specific terms (1):
ACE
